Set: PMC6055056 F5
Species: Homo sapiens
Database: Enrichr library PFOCR Pathways 2023
Study: PMC6055056
Set type: genes read from a pathway figure of a published paper
Resource: https://pfocr.wikipathways.org/

Genes (26):
BCL6, BMP7, CCND1, CCR9, CREBBP, CXCR4, EGFR, FOXO3, HOMER3, IKBKB, IL10RA, IL10RB, IL13RA1, IL18, INSR, IRS1, NGFR, PDGFA, PDGFRB, PIAS2, PIAS4, PIK3CD, SETD7, SOCS1, TNFRSF11A,
TNFRSF25
